# GO0071803 positive regulation of podosome assembly

Organism: Mus musculus
Source: miEAA, miRWalk GO mature

microRNAs (8):
- mmu-miR-133a-3p
- mmu-miR-125b-5p
- mmu-mir-483
- mmu-miR-155-5p
- mmu-miR-298-5p
- mmu-miR-124-3p
- mmu-miR-133a-5p
- mmu-miR-351-5p
